Disease: Atrial Fibrillation
Species: Homo sapiens
Database: DisGeNET, curated associations
UMLS: C0004238
Class: Disease or Syndrome

Associated genes (160):
- KCNH2: score 0.70; CTD, GENOMICS_ENGLAND; 3 papers
- ZFHX3: score 0.50; CTD; 5 papers
- CAV1: score 0.50; CTD; 3 papers
- GJA5: score 0.50; CTD; 2 papers
- KCNN3: score 0.50; CTD; 2 papers
- PITX2 (paired like homeodomain 2): score 0.50; CTD; 1 papers
- SCN5A: score 0.50; CTD; 2 papers
- TBX5 (T-box transcription factor 5): score 0.50; CTD; 2 papers
- HCN4: score 0.49; CTD; 2 papers
- SCN10A: score 0.48; CTD; 3 papers
- KCNJ2: score 0.47; GENOMICS_ENGLAND; 1 papers
- NKX2-5: score 0.46; CTD; 3 papers
- PLN: score 0.45; CTD; 1 papers
- NEURL1: score 0.44; CTD; 2 papers
- KCNJ5: score 0.43; CTD; 2 papers
- MYH7: score 0.43; CTD; 2 papers
- TTN: score 0.43; CTD; 2 papers
- PRRX1: score 0.42; CTD; 1 papers
- SOX5: score 0.42; CTD; 1 papers
- HAND2: score 0.42; CTD; 3 papers
- CAND2: score 0.42; CTD; 2 papers
- SYNE2: score 0.42; CTD; 2 papers
- SIRT1 (sirtuin 1): score 0.42; CTD; 1 papers
- AOPEP: score 0.42; CTD; 3 papers
- CASQ2: score 0.41; CTD; 2 papers
- ERBB4: score 0.41; CTD; 2 papers
- KCND3: score 0.41; CTD; 3 papers
- SMAD7: score 0.41; CTD; 2 papers
- WNT8A: score 0.41; CTD; 1 papers
- TNFSF12: score 0.41; CTD; 1 papers
- NEBL: score 0.41; CTD; 1 papers
- SYNPO2L: score 0.41; CTD; 2 papers
- RBM20: score 0.41; CTD; 2 papers
- ASAH1: score 0.40; CTD; 2 papers
- CAMK2D: score 0.40; CTD; 2 papers
- CDK6: score 0.40; CTD; 2 papers
- CDKN1A (cyclin dependent kinase inhibitor 1A): score 0.40; CTD; 1 papers
- DGKB: score 0.40; CTD; 2 papers
- ACE: score 0.40; CTD; 1 papers
- EPHA3 (EPH receptor A3): score 0.40; CTD; 2 papers
- ESR2: score 0.40; CTD; 1 papers
- GTF2I: score 0.40; CTD; 2 papers
- GYPC: score 0.40; CTD; 2 papers
- IGF1R: score 0.40; CTD; 2 papers
- KCNN2: score 0.40; CTD; 2 papers
- KIF3C: score 0.40; CTD; 2 papers
- MAPT (microtubule associated protein tau): score 0.40; CTD; 1 papers
- MYH6: score 0.40; CTD; 1 papers
- PAK2: score 0.40; CTD; 1 papers
- PKP2: score 0.40; CTD; 2 papers
- PPP2R3A: score 0.40; CTD; 2 papers
- PTK2: score 0.40; CTD; 2 papers
- RPL3L: score 0.40; CTD; 1 papers
- RPS2: score 0.40; CTD; 1 papers
- ATXN1: score 0.40; CTD; 2 papers
- SLIT3: score 0.40; CTD; 2 papers
- THRB: score 0.40; CTD; 2 papers
- VWF (von Willebrand factor): score 0.40; CTD; 1 papers
- WNT3: score 0.40; CTD; 1 papers
- LHX3: score 0.40; CTD; 2 papers
- SSPN: score 0.40; CTD; 2 papers
- DPF3: score 0.40; CTD; 2 papers
- CUL4A: score 0.40; CTD; 2 papers
- PPFIA4: score 0.40; CTD; 3 papers
- HERC1: score 0.40; CTD; 1 papers
- HIP1R: score 0.40; CTD; 2 papers
- CYTH1: score 0.40; CTD; 1 papers
- AKAP6: score 0.40; CTD; 2 papers
- GOSR2: score 0.40; CTD; 1 papers
- CREB5: score 0.40; CTD; 2 papers
- SH3PXD2A: score 0.40; CTD; 1 papers
- USP34: score 0.40; CTD; 1 papers
- USP3: score 0.40; CTD; 1 papers
- UBE4B: score 0.40; CTD; 1 papers
- COG5: score 0.40; CTD; 1 papers
- SCMH1: score 0.40; CTD; 2 papers
- XPO7 (exportin 7): score 0.40; CTD; 2 papers
- FRMD4B: score 0.40; CTD; 2 papers
- CEP68: score 0.40; CTD; 2 papers
- SUN1: score 0.40; CTD; 1 papers
- SPATS2L: score 0.40; CTD; 2 papers
- LRIG1: score 0.40; CTD; 1 papers
- SLC27A6: score 0.40; CTD; 1 papers
- MEX3C: score 0.40; CTD; 2 papers
- TUBA8: score 0.40; CTD; 2 papers
- CASZ1 (castor zinc finger 1): score 0.40; CTD; 2 papers
- FBRSL1: score 0.40; CTD; 2 papers
- ZNF462: score 0.40; CTD; 1 papers
- GNB4: score 0.40; CTD; 2 papers
- NUCKS1 (nuclear casein kinase and cyclin dependent kinase substrate 1): score 0.40; CTD; 1 papers
- ARMH3: score 0.40; CTD; 1 papers
- ARHGAP10: score 0.40; CTD; 2 papers
- LRMDA: score 0.40; CTD; 2 papers
- MYO18B (myosin XVIIIB): score 0.40; CTD; 2 papers
- AGBL4: score 0.40; CTD; 2 papers
- NAV2 (neuron navigator 2): score 0.40; CTD; 2 papers
- PHLDB2: score 0.40; CTD; 1 papers
- MYOCD: score 0.40; CTD; 2 papers
- FBXO32: score 0.40; CTD; 2 papers
- ZPBP2: score 0.40; CTD; 1 papers
- MIR1-1HG: score 0.40; CTD; 1 papers
- BEST3: score 0.40; CTD; 1 papers
- GCOM1: score 0.40; CTD; 1 papers
- SLC9B1: score 0.40; CTD; 2 papers
- XXYLT1: score 0.40; CTD; 2 papers
- DNAH10: score 0.40; CTD; 1 papers
- REEP3: score 0.40; CTD; 1 papers
- KDM1B: score 0.40; CTD; 1 papers
- SLC35F1: score 0.40; CTD; 1 papers
- TEX41: score 0.40; CTD; 2 papers
- LINC01426 (long independently transcribed non-coding RNA 1426): score 0.40; CTD; 1 papers
- TTN-AS1: score 0.40; CTD; 1 papers
- EDN1: score 0.39; CTD; 1 papers
- KCNA5: score 0.39; CTD; 1 papers
- NOS3 (nitric oxide synthase 3): score 0.37; CTD; 1 papers
- NPPB: score 0.37; CTD; 1 papers
- CYP2C19: score 0.34; CTD; 1 papers
- GATA4: score 0.34; CTD; 1 papers
- KCNE2: score 0.34; CTD; 1 papers
- KCNE5: score 0.33; GENOMICS_ENGLAND; 2 papers
- MYOZ1: score 0.33; CTD; 1 papers
- CAV2: score 0.32; CTD; 1 papers
- HTR4: score 0.32; CTD; 1 papers
- SELE: score 0.32; CTD; 1 papers
- HSF2: score 0.31; CTD; 1 papers
- KCNJ8: score 0.31; GENOMICS_ENGLAND; 1 papers
- ABCC9: score 0.31; GENOMICS_ENGLAND; 1 papers
- OPN1SW: score 0.30; CTD; 1 papers
- CALU: score 0.30; CTD; 1 papers
- CFL2 (cofilin 2): score 0.30; CTD; 1 papers
- CGA: score 0.30; CTD; 1 papers
- DES: score 0.30; CTD; 1 papers
- FGF5: score 0.30; CTD; 1 papers
- NR3C1: score 0.30; CTD; 1 papers
- HSPG2: score 0.30; CTD; 1 papers
- MYO1C: score 0.30; CTD; 1 papers
- NACA: score 0.30; CTD; 2 papers
- PSMB7: score 0.30; CTD; 1 papers
- SGCA: score 0.30; CTD; 1 papers
- SORL1: score 0.30; CTD; 1 papers
- SOX15: score 0.30; CTD; 1 papers
- WIPF1: score 0.30; CTD; 1 papers
- XPO1: score 0.30; CTD; 1 papers
- MYOT: score 0.30; CTD; 1 papers
- ARNT2 (aryl hydrocarbon receptor nuclear translocator 2): score 0.30; CTD; 1 papers
- WDR1: score 0.30; CTD; 1 papers
- UST: score 0.30; CTD; 2 papers
- SNRNP27: score 0.30; CTD; 1 papers
- PHLDA1: score 0.30; CTD; 1 papers
- MBD5: score 0.30; CTD; 1 papers
- GOPC: score 0.30; CTD; 1 papers
- IRF2BPL: score 0.30; CTD; 1 papers
- REEP1: score 0.30; CTD; 1 papers
- MYPN: score 0.30; CTD; 1 papers
- LINC00477: score 0.30; CTD; 1 papers
- C1orf185: score 0.30; CTD; 1 papers
- LINC01142: score 0.30; CTD; 1 papers
- LRRC10: score 0.30; CTD; 1 papers
- MIR30B: score 0.30; CTD; 1 papers
- MIR6500: score 0.30; CTD; 1 papers
